Organism: Mus musculus
Source: Gene Ontology annotations
Aspect: biological process
Evidence codes: IBA biological aspect of ancestor; IDA direct assay; IEA electronic annotation; ISO sequence orthology; ISS sequence or structural similarity

Genes annotated directly (7):
- Ntrk3 (neurotrophic tyrosine kinase, receptor, type 3): involved in, IBA
- Stmn2 (stathmin-like 2): involved in, ISS; IEA; ISO
- Tac1 (tachykinin 1): acts upstream of or within, IDA PMID:24760869
- Ntrk1 (neurotrophic tyrosine kinase, receptor, type 1): acts upstream of or within, IDA PMID:24760869 | involved in, ISS; IBA; ISO; IEA
- Calca (calcitonin/calcitonin-related polypeptide, alpha): acts upstream of or within, IDA PMID:24760869
- Rap1a (Rap1a member of RAS oncogene family): involved in, ISS; ISO; IEA
- Ehd1 (EH-domain containing 1): involved in, ISS; ISO; IEA

Genes annotated directly: involved in, ISO; IEA (8):
Akt1 Arf6 Crk Dync1li2 E2f1 Hes1 Ptpn1 Usp8

Genes annotated directly: involved in, ISO (8):
Cdc5l Cdc5lrt8 Cdc5lrt9 Dync1li1 Kidins220 Micall1 Parp1 Rapgef1

Genes annotated directly: involved in, IEA (7):
- Bptf (bromodomain PHD finger transcription factor)
- Cbl (Cbl proto-oncogene)
- Creb1 (cAMP responsive element binding protein 1)
- Csnk1e (casein kinase 1, epsilon)
- Cstf2 (cleavage stimulation factor, 3' pre-RNA subunit 2)
- Foxo3 (forkhead box O3)
- Lcn2 (lipocalin 2)

Genes annotated directly: involved in, ISS; ISO (5):
Magi2, Acap2, Rapgef2, Cib1, Rab35

Further genes annotated to more specific terms (19):
Bdnf Cd2ap Coro1a Dlg1 Eef2 Eef2k Gria1 Gria2 Grip1 Nfkb1 Ngf Ntf3 Ntf5 Ntrk2 Sh3gl2 Shoc2 Sort1 Tmem108 Wasf1

GO term: cellular response to nerve growth factor stimulus
A process that results in a change in state or activity of a cell (in terms of movement, secretion, enzyme production, gene expression, etc.) as a result of a nerve growth factor stimulus.
Identifier: GO:1990090
Synonyms: cellular response to NGF
Parent terms: is a cellular response to growth factor stimulus; is a response to nerve growth factor
Child terms with annotated genes: nerve growth factor signaling pathway (14); cellular response to brain-derived neurotrophic factor stimulus (11)
